microRNA set: SF3B1
Species: Homo sapiens
Database: miEAA, NPInter precursor

microRNAs (6):
- hsa-mir-1260b
- hsa-mir-24-1
- hsa-mir-206
- hsa-mir-191
- hsa-mir-148a
- hsa-mir-148b
